microRNA set: JNK cascade
Species: Homo sapiens
Database: miEAA, miRPathDB GO Biological process mature

microRNAs (14):
hsa-let-7c-3p, hsa-miR-125a-5p, hsa-miR-133b, hsa-miR-138-5p, hsa-miR-141-3p, hsa-miR-146a-5p, hsa-miR-146b-5p, hsa-miR-199a-5p, hsa-miR-203a-3p, hsa-miR-21-5p, hsa-miR-34a-3p, hsa-miR-548m, hsa-miR-892b, hsa-miR-92a-3p
